# terminated

Organism: Homo sapiens
Source: Harmonizome dataset GeneRIF Biological Term Annotations
Set type: biological term
Association: gene-biological term associations from literature-supported statements describing functions of genes
Measurement: association by literature curation

Genes (7):
MRAP, TNF, RTCA, MRPL58, SOCS1, TP53, RELA
